Organism: Homo sapiens
Source: SignatureDB (Staudt laboratory)

Genes (68):
- CRYBG1
- AREG
- BIRC3
- CAMK2D
- CCL4
- CD200
- CD24
- CD40LG
- CD72
- CD83
- CFLAR
- CSF1
- ELL2
- ETV3
- FLT1
- FOS
- FOSB
- FOSL2
- GNAS
- GPR18
- GZMB
- HSPA1A
- IL10
- IL13
- IL18R1
- IL2
- IL21R
- IL4
- IL6
- IL6ST
- CXCL8
- IRF4
- IRF8
- JUN
- KLF9
- LIF
- MAP3K8
- MAPK1
- MAPKAPK2
- MDFIC
- MPO
- MYC
- NR4A2
- NR4A3
- PELI1
- PGAM1
- PPP1R2
- PRNP
- REL
- RGS2
- SIAH2
- SLA
- SLAMF1
- SOCS3
- SOD1
- SPP1
- STAT5A
- TESK1
- TFRC
- TNF
- TNFAIP3
- TNFSF8
- TNFSF9
- TRAF5
- TRIM22
- TRIP10
- XCL1
- ZBED2

Set: TCELL PIIND CSADOWN4X
